# DBX1 (developing brain homeobox 1)

Organism: Homo sapiens
Source: ChEA3 tissue library, muscle
Content: genes co-expressed with the factor in samples of this tissue

Co-expressed genes (300):
PRR32, CAPN6, PEG10, PEG3, TPPP3, CHODL, C1QTNF2, INS-IGF2, NRK, NNAT, AC240274.1, PLP1, EMILIN3, IL17B, ARHGAP36, IGSF1, COL6A6, ITM2A, PRND, DCAF12L2, KRT39, MYH3, C1QTNF3, ENPP6, LSM3P3,
DCX, DRD5P1, ERBB3, GCG, OTOF, TCEAL7, MAGEL2, TSPAN12, MYL5, PLAGL1, KCNE5, OGN, HIF3A, CLCN5, MYO16, CCN3, TACR3, KIF24, DIPK1C, FNDC1, CALCR, EDA, PROKR1, ARK2C, VWA5A,
SEPTIN4, SHISA6, DCAF12L1, FGFRL1, TTYH2, CNTNAP4, BRD3, PRTN3, STAC, KRT40, MYH8, SLC15A2, PAFAH2, KLHL13, ARMCX4, WDR44, PROM1, IL20RA, LRTM1, TMEM26, MAPK8IP1, GPC4, COL20A1, MADCAM1, FGFR4,
CETP, IGDCC4, FGF4, VPREB1, MPO, MC5R, CA10, SAGE2P, SQSTM1P1, FAM171A2, SHANK1, GATM, RTN4RL2, APLNR, TNMD, SEMA6A, DCHS2, MATN2, IL17RD, PAX7, N4BP3, RP11-196G11.1, KERA, INKA2, MRAP2,
KREMEN1, TENM1, CD34, ASPN, FZD10, FTH1P22, ATP1B4, CIMIP2C, EFS, SOSTDC1, EBF3, GPX7, DEFA3, HBG2, C1orf105, PCDH12, FHDC1, NCOA1, CSRNP3, CITED1, GNB3, GFRA1, AVPR1B, MEOX2, UCMA,
NBPF1, FAM81B, ANKRD50, KCNMB2, CACNG4, LY6H, PALM2AKAP2, VSTM4, HBG1, TRIM10, NDN, PLCE1, AGTR2, NID1, DPYSL5, UBTD2, ADCYAP1R1, COL21A1, WSCD1, HS6ST2, UGT3A1, RPL7P1, SPRY1, PRDM11, BCHE,
ANKRD65, NHSL1, LTK, OLFML2A, DSCAM, PSEN2, ITGA9, EFCAB14, SCN7A, ZIM2, RPRM, GABRQ, TCAF1, SP3P, SOX8, VWA1, CDKN1C, NEURL1B, HRH3, ADAM22, CELA2B, PLD4, TCF12, KCNF1, PRG3,
NRXN1, SLC7A10, GPR37, MSL1, COL27A1, EIF3L, DRD5P2, ATP9A, GAS7, SDK2, ZNF135, PVALEF, ATP5PBP2, CASD1, LCN10, CHRND, SLF2, SOX10, SCN3B, HSPB2-C11orf52, MEST, MED12, GRB2, RPS2P46, TNN,
CTD-2545G14.7, NOTCH1, SLC29A4, NET1, LMTK1, EIF3E, AGTR1, NBPF11, KLHDC10, GATA1, GALNT17, CYS1, TIMD4, ATF7, AUTS2, CASQ2, CDH5, SRGAP2, RTN4R, ARVCF, KBTBD11, B3GLCT, DEFA1B, EEF1A1P2, IGLL1,
GLCE, PGBD5, NBPF20, AFAP1L2, PLPPR1, LRIG1, CTDSP2, KCTD12, DEFA4, KATNB1, AQP12B, IL11RA, PARM1, NTNG1, OCA2, TCF7L2, CCNG2, CAMK4, OXER1, AFAP1L1, SRGAP3, SOHLH1, TCF7L1, BCORL1, CCDC8,
DNAH2, NPAS3, EGFL6, PRRT4, HBM, ZNF704, MAGED2, CACNA1H, MFSD6L, NECTIN1, CNOT6L, EBF2, RP1-241P17.4, TSPYL5, IGF2, SOX7, ZNF521, PUM2, SPP1, CLC, TCF3, IFT122, ZNF202, DENND2A, GJA4,
DTX4, LZTS1, DCHS1, PJA1, PRKACA, AHDC1, HMGN2P17, MESTP2, RIMKLB, ZNF300P1, PECAM1, BOC, ANGPTL1, SPRY4, SKI, CHST1, MTCL2, LYVE1, SCAPER, TIE1, HSPA12B, AGAP1, OIT3, GNAS, KCNQ4
